Organism: Mus musculus
Source: Enrichr library Allen Brain Atlas
Set type: genes expressed above or below the brain average in a brain structure
Resource: http://www.brain-map.org/

Up-regulated or higher (301):
A1bg, Abcc2, Adamtsl2, Adh4, Adipor2, Agbl2, Agpat3, Agr3, Agrn, Aicda, Allc, Ankrd28, Anln, Ap3s2, Apcs, Apob, Apobr, Armcx5, Art3, Artn, Aspm, Atp1b4, Atp8b1, Aurka, Bace2,
Bcl10, Bcl2l14, Bend3, Bin3, Bmp8a, Bod1, C12ORF65, C16ORF72, C1ORF115, C2cd2, C2ORF72, C9ORF135, Capza3, Casp8ap2, Ccdc116, Ccdc61, Cd320, Cd83, Cdca7, Cep72, Chaf1b, Chrna1, Chrnb3, Ckap2l, Clec4d,
Ccr4, Cog5, Colgalt1, Commd8, Corin, Cpap, Crebzf, Csf1, Csta1, Cstb, Scp2, Ctrl, Cyp2s1, Cyp7a1, Cyth2, Dcaf4, Dcdc5, Dennd2c, Dennd3, Dmp1, Dnajc5b, Dsc2, Dsg4, Dydc2, Dytn,
Edil3, Eif2b3, Eif4ebp3, Elf4, Elovl1, Emd, Emilin3, Enpp4, Enpp6, Epcam, Ermp1, ERVFRD-1, Esrrb, Esyt1, F10, Fam124b, Fam170a, Fan1, Farp2, Fbxl13, Fbxl7, Fgf15, Fggy, Frrs1, Frs3,
Ftmt, Fut4, Gab1, Gabpa, Galnt1, Galntl5, Galr2, Gfra3, Gfral, Ghrh, Gimap4, Gjb1, Gkap1, Glyat, Gmps, Gp1bb, Gpha2, Gphn, Gpr37, Hapln2, Hlx, Hmgb4, Hmox1, Hnf1a, Hoxb13,
Hp, Hpx, Ifne, Igf1, Iho1, Il4, Il7r, Itga2, Itgad, Jkamp, Kcne3, Kcnj16, KIAA1324L, Kif13b, Klf6, Klhl26, Krt16, Krt40, Krt84, Krtap15-1, Lats1, Lcn9, Lctl, Lmod2, Lrit2,
Lrp2bp, Lrrc27, Lrrc8c, Mad2l2, Mapk12, Mast4, Mbd4, Mbtps2, Med8, Micos10, Mill2, Minar1, Minpp1, Mkks, Mrgprx2, Mrpl22, Mrps11, Myb, Myh7, Naa50, Napsa, Nde1, Neil1, Nrf1, Nhej1,
Nhlrc1, Ninl, Nlrc4, Nme5, Nmrk1, Nmrk2, Nodal, Nol7, Nsun6, Nudt15, Nup210, Ofd1, Olig3, Oprk1, Or2b11, Or4c3, Or4n5, Or6a2, Otp, Otx1, P2rx6, P2ry13, Padi1, Palb2, Pard6g,
Pcdha2, Pcdha3, Pcdhb1, Pcdhga3, Pcp2, Pde7a, Pdgfrl, Pigx, Pitpnm3, Pkd2l1, Pla2g6, Plaat5, Plac8, Plxna3, Pnma5, Pnpla5, Pnpo, Polh, Pou2af1, Pou2af3, Ppip5k2, Pram1, Prdm14, Prkra, Prr5l,
Ptger1, Pycr3, Qprt, Rad50, Rag2, Rasgrp3, Raver1, Rbm27, Rel, Rem1, Rgs5, Rhag, Rhbdd3, Rida, Rln3, Rnf128, S100a16, S100b, Sall3, Sema3d, Serpind1, Sgpp2, Skp2, Slc22a15, Slc4a8,
Slurp1, Smtnl2, Snrpd3, Snx6, Sox13, Spmap2, Sptlc2, St18, Stk3, Sumo3, Taar5, Taf7l, TAS2R7, Tbc1d2b, Tbx21, Tchp, Tfpi, Thumpd2, Tigd4, Tjp3, Tll1, Tmc2, Tmco1, Tmem67, Tmtc3,
Tnn, Tpo, Traf3, TRIM6-TRIM34, Trim8, Trip13, Tshb, Tspan32, Tssc4, Ttc24, Tyw3, Ube2v2, Ubqln3, Ucn, Usp54, Utp15, Veph1, Vsx2, Wnt5b, Xcl1, Yars1, Zfp2, Zfp217, Zfp641, Zfx,
Zscan29

Down-regulated or lower (300):
Aadacl4, Aadat, Actbl2, Agpat1, Alox12b, Amotl1, Ankrd7, Ap1s2, Ap1s3, Apobec4, Apoh, Areg, Arhgap45, Arl13b, Arl15, Asb17, Asxl3, Atp4b, Barhl1, Best1, Bhmt, Bicdl2, Bik, C10ORF90, C11ORF49,
C15ORF43, C16ORF46, C16ORF93, C19ORF25, C19ORF70, C1ORF111, C1ORF56, C1qtnf2, C1rl, C2cd2l, C2ORF49, C3ORF70, C6ORF165, C7ORF34, C8g, Cacng3, Cad, Calml4, Camk1g, Catsperg2, Ccdc122, Ccdc57, Ccdc7a, Ccnl2, Cd177,
Cdca5, Cdh26, Cdkl4, Cenpe, Cenpk, Cib4, Cnga2, Col7a1, Coro1a, Cpxcr1, Crygb, Crygc, Ctxn1, Cul7, Cxcl17, Cxcr3, CXORF57, CYP2C9, Cytip, Dbf4, Dcst1, Dctpp1, Dedd2, Dek, Disp3,
Dnaaf4, Doc2b, Dpyd, Eif4ebp2, Emcn, Emilin1, Eno4, Enpp3, Epc2, Epx, Erlec1, Eya1, Fabp1, Fam110a, Fam133b, Fam161b, Fam32a, Fam89a, Fbxl12, Fbxl14, Fbxo43, Fcna, Fcrl1, Ffar3, Fgd6,
Fgfr4, Foxo1, Foxs1, Gal3st3, Garin5b, Gna15, Gp9, Gpr39, Grxcr1, Gtf2e2, Gtsf1, Haao, Hacd4, Heca, Hk2, Hltf, Hs2st1, Hsd11b2, Htr6, Icam2, Icam5, Icos, Igfbp5, Il17ra, Il5ra,
Il9r, Itpripl1, Izumo3, Jph2, Kcne5, Kcnu1, Kctd13, KIAA2022, Klk12, Klk4, Klk5, Kmo, Krt7, Larp7, Ldb2, Lenep, Lhfpl4, Lipg, LOC728637, Loxl1, Lrg1, Lrrc2, Lsm2, Lum, Lyl1,
Magee2, Mageh1, Map3k14, Map3k15, Mc2r, Mcoln2, Mei4, Mettl22, Mfap3, Mgst2, Atr, Mmp13, Mmp2, Mmp8, Mob3a, Moxd1, Mpp3, Mynn, Nmi, Myoz1, Naa35, Narf, Ncf1, Nckap1l, Ndc80,
Nek11, Nemp2, Nid2, Nkd1, Nkg7, Nlrp3, Noc4l, Nop16, Npffr2, Nrap, Nrk, Nsmce4a, Or10p1, Or1q1, Or2c1, Or4b1, Or4q3, Or51i1, OR51T1, Or5a1, Or5ar1, OR7C2, Orc5, Osgep, Pah,
Papln, Pcdh20, Pcdha7, Pcdhb3, Pcdhga6, PCDHGB3, Pck2, Pde6a, Pds5b, Pdzd4, Pf4, Ggt1, Pik3r6, Pirb, Piwil4, Pla1a, Pla2g3, Plxnc1, Polr2d, Pou1f1, Prnd, Prr15, Prss33, Psmb8, Ptpn13,
Pth, Ramp1, Rangrf, Rap1b, Rassf10, Rgs9, Riiad1, Rnf5, Rptn, SAA2-SAA4, Sack1a, Sds, Scamp2, Scn3a, Septin12, Serinc4, Setdb2, Sgce, Sgms2, Sh3tc2, Slc16a7, Slc25a41, Slc25a47, Slc28a1, Slc2a8,
Slc2a9, Slc38a11, Slc38a5, Slc3a1, Slc4a1ap, Slc66a2, Sntg2, Socs6, Sorcs2, Sox30, Spam1, Spata25, Spmip8, Srd5a2, Ssh1, Styk1, Sytl4, Tbc1d10a, Tbpl1, Tdg, Thbs1, Ticam1, Tinagl1, Tlcd4, Tmem150b,
Tmem164, Tmem196, Tmem202, Tram1, Ttc22, Twsg1, Ubqlnl, Ubtd1, Ucp2, UGT1A4, Unc13b, Unc45a, Wdr38, Wdr64, Wfdc2, Xkr4, Xrcc4, Zfp14, Zfp422, Zfp629, Zgpat, Zmat1, ZNF14, ZNF384, ZNF705A

Set: para-abducens nucleus
